microRNA set: plasma membrane repair (GO:0001778)
Species: Mus musculus
Database: miEAA, GO Annotations indirect mature

microRNAs (45):
mmu-let-7b-5p, mmu-miR-124-3p, mmu-miR-125b-5p, mmu-miR-1264-3p, mmu-miR-141-3p, mmu-miR-149-5p, mmu-miR-17-5p, mmu-miR-181a-5p, mmu-miR-1958, mmu-miR-1971, mmu-miR-1981-5p, mmu-miR-19b-3p, mmu-miR-200a-3p, mmu-miR-223-3p, mmu-miR-24-3p, mmu-miR-299a-3p, mmu-miR-301b-3p, mmu-miR-3069-5p, mmu-miR-3084-3p, mmu-miR-3092-3p, mmu-miR-30e-5p, mmu-miR-3110-5p, mmu-miR-324-3p, mmu-miR-329-3p, mmu-miR-340-5p,
mmu-miR-3473d, mmu-miR-362-3p, mmu-miR-362-5p, mmu-miR-411-5p, mmu-miR-466f-3p, mmu-miR-466i-3p, mmu-miR-466m-3p, mmu-miR-466n-3p, mmu-miR-466o-3p, mmu-miR-466q, mmu-miR-5125, mmu-miR-5134-5p, mmu-miR-541-5p, mmu-miR-668-3p, mmu-miR-674-5p, mmu-miR-696, mmu-miR-758-3p, mmu-miR-770-3p, mmu-miR-7b-5p, mmu-miR-9-5p
